GO term: negative regulation of insulin secretion involved in cellular response to glucose stimulus
Species: Canis lupus familiaris
Database: Gene Ontology annotations
Description: Any process that decreases the frequency, rate or extent of the regulated release of insulin that contributes to the response of a cell to glucose.
Identifier: GO:0061179
Synonyms: negative regulation of insulin secretion involved in cellular response to glucose
Parent terms: is a negative regulation of insulin secretion; is a negative regulation of response to stimulus; is a regulation of insulin secretion involved in cellular response to glucose stimulus
Regulates: negatively regulates insulin secretion involved in cellular response to glucose stimulus
Aspect: biological process
Evidence codes: IEA electronic annotation

Genes annotated directly (3):
- ADRA2A (adrenoceptor alpha 2A): involved in, IEA
- KLF7 (KLF transcription factor 7): involved in, IEA
- PIM3 (Pim-3 proto-oncogene, serine/threonine kinase): involved in, IEA
